PC(20:1(11Z)/18:0)
Homo sapiens, Harmonizome dataset HMDB Metabolites of Enzymes

Link: http://www.hmdb.ca/metabolites/HMDB08300
Set type: metabolite
Association: protein-metabolite associations by manual literature curation
Measurement: association by literature curation

Genes (77):
ATP11A, ATP10B, ATP10D, PLA2G15, PITPNM2, PNPLA6, MOGAT2, PTDSS1, LYPLA2, CHPT1, BDH1, PLA2G10, PLTP, ATP8B4, PLA2G2D, PLA2G2E, PLA2G2F, PCYT1B, CLC, PLA2G6, PLSCR4, LPCAT2, PLD3, PLB1, LYPLA1,
PLA2G4A, PLCD3, PEBP1, APOA5, ATP10A, PEBP4, PITPNA, ATP8A2, PLA2G5, PLA2G3, PCTP, PLD2, SCGB1A1, LCAT, SGMS1, PLD1, PLSCR1, PLA2G4C, ABCB4, PLA2G12B, ATP9A, PLA2G4B, PCYT1A, PLD4, PITPNB,
PLA2G2C, LPCAT3, CHKA, PLA2G4F, ATP11B, PITPNM1, ARFGAP1, ATP11C, PLA2G4D, ATP8B3, PLA2G2A, ATP8B1, PLSCR2, PLSCR5, PLA2G1B, LPCAT1, ATP8A1, PLSCR3, ATP8B2, PEMT, PLA2G12A, SGMS2, PLD6, PLA2G4E, CEPT1,
PITPNM3, LRAT
